# slc7a9

Organism: Homo sapiens
Source: Harmonizome dataset GeneRIF Biological Term Annotations
Set type: biological term
Association: gene-biological term associations from literature-supported statements describing functions of genes
Measurement: association by literature curation

solute carrier family 7 (amino acid transporter light chain, bo,+ system), member 9. This gene encodes a protein that belongs to a family of light subunits of amino acid transporters. This protein plays a role in the high-affinity and sodium-independent transport of cystine and neutral and dibasic amino acids, and appears to function in the reabsorption of cystine in the kidney tubule. Mutations in this gene cause non-type I cystinuria, a disease that leads to cystine stones in the urinary system due to impaired transport of cystine and dibasic amino acids. Alternate transcript variants, which encode the same protein, have been found for this gene. [provided by RefSeq, Jul 2011] (NCBI Entrez Gene Database, 11136)

Genes (2):
- SLC3A1 (solute carrier family 3 member 1)
- SLC7A9 (solute carrier family 7 member 9)
